Gene set: Norovirus Hu/GII.4/Randwick/NSW938K/2011/AU full_polyprotein 1..1699
Species: Homo sapiens
Database: Enrichr library Virus-Host PPI P-HIPSTer 2020
Set type: human proteins that interact, or are predicted to interact, with a virus or viral protein
Resource: http://phipster.org/

Genes (52):
SFN TAP2 YWHAH CTNNB1 VCP CUL3 NPM1 ELAVL1 EZR CBX5 CUL1 STAT3 YWHAE YWHAZ HSP90AB1 FASLG YWHAG VARS1 YWHAQ SQSTM1 CD8A ABL1 TRAF2 TRIB3 SUMO2
LILRB1 CSNK2A1 APP HSP90AA1 PLEC SRC AP2A1 EP300 DIAPH1 PKM ATM SRPK2 TP53 CALR STAT1 TERF2 BRCA1 EVL BAG3 TERF1 GRB2 VCAM1 YWHAB TARS1 ESR1
FN1 CDK2
